respiratory growth: absent (part 2 of 4)
Saccharomyces cerevisiae S288C, Saccharomyces Genome Database phenotype annotations

Growth while utilizing a nonfermentable carbon source.

Child terms with annotated genes: respiratory growth: absent (glycerol) (178); respiratory growth: absent (ethanol | glycerol) (43); respiratory growth: absent (ethanol) (42); respiratory growth: absent (acetate) (5); respiratory growth: absent (lactate) (4); respiratory growth: absent (glycerol | lactate) (3); respiratory growth: absent (ethanol |-lactate) (1); respiratory growth: absent (2-hydroxypropanoic acid) (1); respiratory growth: absent (acetate | ethanol) (2); respiratory growth: absent (calcium dichloride | ethanol) (1); respiratory growth: absent (acetate | glycerol) (1); respiratory growth: absent (sodium acetate) (1)

Genes whose perturbation gives this phenotype, continued:
- ARF1: null, systematic mutation set, glycerol carbon source PMID:19751518
- VMA22: null, systematic mutation set, glycerol carbon source PMID:11907266; null, systematic mutation set, glycerol carbon source PMID:19751518
- RIB4: null, systematic mutation set, glycerol carbon source PMID:11907266
- RCF1: null, classical genetics, glycerol PMID:34450214; null, classical genetics, lactate PMID:34450214
- SLT2: null, systematic mutation set, nonfermentable carbon source, class III mutant in cytoduction screen; respiratory competent before EtBr induced curing of mtDNA cu PMID:32904421
- MDM12 (ERMES complex subunit MDM12): null, systematic mutation set, glycerol carbon source PMID:11907266; null, systematic mutation set, glycerol carbon source PMID:19751518
- YLR125W: null, systematic mutation set, glycerol carbon source PMID:19751518
- PRO1: null, systematic mutation set, nonfermentable carbon source PMID:32904421; null, systematic mutation set, nonfermentable carbon source, class I mutant in cytoduction screen; respiratory deficient before EtBr induced curing of mtDNA and  PMID:32904421
- MTG2: null, systematic mutation set, glycerol carbon source PMID:11907266; null, classical genetics PMID:15591131; null, systematic mutation set, glycerol carbon source PMID:19751518
- COX1: null, classical genetics PMID:9724417
- CYT2: null, systematic mutation set, glycerol carbon source PMID:11907266; null, large-scale survey, nonfermentable carbon source (2% glycerol) PMID:19300474; null, systematic mutation set, nonfermentable carbon source PMID:32904421
- YTA12: null, systematic mutation set, glycerol carbon source PMID:11907266; null, large-scale survey, nonfermentable carbon source (2% glycerol) PMID:19300474; null, systematic mutation set, glycerol carbon source PMID:19751518; 2 more
- RTC6: null, systematic mutation set, glycerol carbon source PMID:11907266
- NFU1: null, systematic mutation set, glycerol carbon source PMID:19751518; null, systematic mutation set, nonfermentable carbon source PMID:32904421
- RSM19: null, systematic mutation set, glycerol carbon source PMID:11907266; null, systematic mutation set, glycerol carbon source PMID:19751518; null, systematic mutation set, nonfermentable carbon source PMID:32904421; 1 more
- VMA13: null, systematic mutation set, glycerol carbon source PMID:11907266; null, systematic mutation set, glycerol carbon source PMID:19751518
- GGC1: null, systematic mutation set, glycerol carbon source PMID:11907266; null, systematic mutation set, nonfermentable carbon source PMID:32904421; null, systematic mutation set, nonfermentable carbon source, class I mutant in cytoduction screen; respiratory deficient before EtBr induced curing of mtDNA and  PMID:32904421
- GEF1: null, classical genetics, YPGE PMID:7505388; unspecified, classical genetics, YP acetate PMID:7505388; unspecified, classical genetics, YP ethanol PMID:7505388; 6 more
- DAN1 (Dan1p): null, systematic mutation set, nonfermentable carbon source PMID:32904421
- YDR521W: null, systematic mutation set, nonfermentable carbon source PMID:32904421
- PTH1: null, classical genetics, minimal medium | nonfermentable carbon source (glycerol) PMID:12799450
- ARG3: null, systematic mutation set, nonfermentable carbon source, class III mutant in cytoduction screen; respiratory competent before EtBr induced curing of mtDNA cu PMID:32904421
- PTC3 (type 2C protein phosphatase PTC3): null, classical genetics, glycerol (3%) PMID:30516470
- OAR1: null, systematic mutation set, glycerol carbon source PMID:11907266; null, systematic mutation set, glycerol carbon source PMID:19751518
- RSM23: null, systematic mutation set, glycerol carbon source PMID:11907266; null, systematic mutation set, glycerol carbon source PMID:19751518; null, systematic mutation set, nonfermentable carbon source PMID:32904421; 1 more
- IFM1: null, classical genetics, nonfermentable carbon source (ethanol/glycerol) PMID:1935960; reduction of function, classical genetics, nonfermentable carbon source (ethanol/glycerol) PMID:1935960; null, systematic mutation set, glycerol carbon source PMID:11907266; 1 more
- TIM10: conditional, classical genetics, reduced temperature (24°C) PMID:19037098
- VMA3: null, classical genetics, nonfermentable carbon source (glycerol) PMID:10929718; null, systematic mutation set, glycerol carbon source PMID:11907266; null, systematic mutation set, glycerol carbon source PMID:19751518
- IMG2: null, systematic mutation set, glycerol carbon source PMID:11907266; null, systematic mutation set, glycerol carbon source PMID:19751518; null, systematic mutation set, nonfermentable carbon source PMID:32904421; 1 more
- RPL27A: null, systematic mutation set, nonfermentable carbon source, class III mutant in cytoduction screen; respiratory competent before EtBr induced curing of mtDNA cu PMID:32904421
- YME1: null, classical genetics, non-fermentable carbon source | elevated temperature (37°C), required for respiratory growth at elevated temperature PMID:8514129
- PTC2: null, classical genetics, glycerol (3%) PMID:30516470
- MGM1: null, systematic mutation set, glycerol carbon source PMID:11907266; null, systematic mutation set, glycerol carbon source PMID:19751518; reduction of function, classical genetics, non-fermentable carbon source, no growth with ethanol and glycerol as carbon source PMID:32041880; 2 more
- MPC3: null, systematic mutation set, glycerol carbon source PMID:19751518
- VPS34: null, systematic mutation set, glycerol carbon source PMID:11907266; null, systematic mutation set, nonfermentable carbon source PMID:32904421; null, systematic mutation set, nonfermentable carbon source, class I mutant in cytoduction screen; respiratory deficient before EtBr induced curing of mtDNA and  PMID:32904421
- CNM67: null, systematic mutation set, nonfermentable carbon source PMID:32904421
- NDI1: null, systematic mutation set, glycerol carbon source PMID:19751518
- YBL036C: null, systematic mutation set, glycerol carbon source PMID:19751518
- MRPL15: null, systematic mutation set, glycerol carbon source PMID:11907266; null, systematic mutation set, glycerol carbon source PMID:19751518; null, systematic mutation set, nonfermentable carbon source PMID:32904421; 1 more
- COX4: conditional, classical genetics, elevated temperature (37°C) PMID:1850417
- YNR068C: null, systematic mutation set, nonfermentable carbon source, class III mutant in cytoduction screen; respiratory competent before EtBr induced curing of mtDNA cu PMID:32904421
- CIN4: null, systematic mutation set, glycerol carbon source PMID:11907266
- MGR2: null, classical genetics, nonfermentable carbon sources | elevated temperature (37°C) PMID:22613836
- ATP2: null, systematic mutation set, glycerol carbon source PMID:11907266; null, systematic mutation set, glycerol carbon source PMID:19751518
- MRPL27: null, systematic mutation set, glycerol carbon source PMID:11907266; null, systematic mutation set, glycerol carbon source PMID:19751518; null, systematic mutation set, nonfermentable carbon source PMID:32904421; 1 more
- MRPL40: null, systematic mutation set, glycerol carbon source PMID:11907266; null, systematic mutation set, glycerol carbon source PMID:19751518; null, systematic mutation set, nonfermentable carbon source PMID:32904421; 1 more
- DCS1: null, systematic mutation set, glycerol carbon source PMID:11907266; null, systematic mutation set, glycerol carbon source PMID:19751518
- CYC1: unspecified, classical genetics, nonfermentable carbon source (synthetic lactate medium) PMID:5227668
- THR4: null, systematic mutation set, nonfermentable carbon source, class III mutant in cytoduction screen; respiratory competent before EtBr induced curing of mtDNA cu PMID:32904421
- COX6: null, systematic mutation set, glycerol carbon source PMID:11907266; null, systematic mutation set, glycerol carbon source PMID:19751518; null, systematic mutation set, nonfermentable carbon source PMID:32904421; 1 more
- AAT2: null, systematic mutation set, nonfermentable carbon source, class III mutant in cytoduction screen; respiratory competent before EtBr induced curing of mtDNA cu PMID:32904421
- MRPL33: null, systematic mutation set, glycerol carbon source PMID:11907266; null, systematic mutation set, glycerol carbon source PMID:19751518; null, systematic mutation set, nonfermentable carbon source PMID:32904421; 1 more
- NMA111: null, classical genetics, inability to grow on respiratory carbon sources PMID:16470384
- HTL1: null, systematic mutation set, glycerol carbon source PMID:19751518
- QCR9: null, systematic mutation set, nonfermentable carbon source PMID:32904421
- CMC1: null, systematic mutation set, nonfermentable carbon source PMID:32904421
- RPL1B: null, systematic mutation set, glycerol carbon source PMID:11907266; null, systematic mutation set, glycerol carbon source PMID:19751518
- APN1 (DNA-(apurinic or apyrimidinic site) lyase APN1): null, systematic mutation set, glycerol carbon source PMID:19751518
- IZH3: null, systematic mutation set, nonfermentable carbon source, class III mutant in cytoduction screen; respiratory competent before EtBr induced curing of mtDNA cu PMID:32904421
- MRPL6: null, systematic mutation set, glycerol carbon source PMID:11907266; null, systematic mutation set, glycerol carbon source PMID:19751518; null, systematic mutation set, nonfermentable carbon source PMID:32904421; 1 more
- TDA3: null, systematic mutation set, glycerol carbon source PMID:19751518
- SLA1: null, systematic mutation set, glycerol carbon source PMID:11907266
- IDS2: null, classical genetics, glycerol (3%) PMID:30516470; reduction of function, classical genetics, glycerol (3%) PMID:30516470
- tH(GUG)Q: reduction of function, classical genetics, restrictive temperature (37°C), 'glycerol growth' absent at 37 °C PMID:15923375; reduction of function, classical genetics, nonfermentable carbon source (glycerol) PMID:16777356
- AMS1: null, systematic mutation set, nonfermentable carbon source, class III mutant in cytoduction screen; respiratory competent before EtBr induced curing of mtDNA cu PMID:32904421
- STE2: null, systematic mutation set, nonfermentable carbon source, class III mutant in cytoduction screen; respiratory competent before EtBr induced curing of mtDNA cu PMID:32904421
- SDH5: null, systematic mutation set, glycerol carbon source PMID:19751518; null, systematic mutation set, nonfermentable carbon source PMID:32904421; null, systematic mutation set, nonfermentable carbon source, class I mutant in cytoduction screen; respiratory deficient before EtBr induced curing of mtDNA and  PMID:32904421
- MRPL38: null, classical genetics, nonfermentable carbon source (glycerol) PMID:10929718; null, systematic mutation set, glycerol carbon source PMID:11907266; null, systematic mutation set, glycerol carbon source PMID:19751518; 2 more
- AIM32: null, classical genetics, non-fermentable carbon source | elevated temperature (37°C), required for respiratory growth at elevated temperature PMID:34461091; reduction of function, classical genetics, non-fermentable carbon source | elevated temperature (37°C), required for respiratory growth at elevated temperature PMID:34461091
- COQ10: null, systematic mutation set, glycerol carbon source PMID:19751518; null, systematic mutation set, nonfermentable carbon source PMID:32904421
- GDH1: null, systematic mutation set, glycerol carbon source PMID:19751518
- YIL012W: null, systematic mutation set, nonfermentable carbon source PMID:32904421
- ISA2: null, systematic mutation set, glycerol carbon source PMID:11907266; null, systematic mutation set, glycerol carbon source PMID:19751518; null, systematic mutation set, nonfermentable carbon source PMID:32904421; 1 more
- BDF1: null, classical genetics, non-fermentable carbon source, unable to grow on media containing ethanol as carbon source PMID:7816623; null, classical genetics PMID:28068333
- SRV2: null, systematic mutation set, glycerol carbon source PMID:11907266; null, large-scale survey, nonfermentable carbon source (2% glycerol) PMID:19300474; null, systematic mutation set, glycerol carbon source PMID:19751518
- YDR042C: null, systematic mutation set, nonfermentable carbon source PMID:32904421
- VPS1 (dynamin-like GTPase VPS1): null, systematic mutation set, glycerol carbon source PMID:11907266
- EXO5 (Exo5p): null, systematic mutation set, glycerol carbon source PMID:11907266
- YJR114W: null, systematic mutation set, nonfermentable carbon source PMID:32904421; null, systematic mutation set, nonfermentable carbon source, class I mutant in cytoduction screen; respiratory deficient before EtBr induced curing of mtDNA and  PMID:32904421
- PET54: null, systematic mutation set, glycerol carbon source PMID:11907266; null, systematic mutation set, glycerol carbon source PMID:19751518; null, systematic mutation set, nonfermentable carbon source PMID:32904421; 1 more
- MRPL7: null, systematic mutation set, glycerol carbon source PMID:11907266; null, systematic mutation set, glycerol carbon source PMID:19751518
- MSK1: null, classical genetics, nonfermentable carbon source (ethanol/glycerol) PMID:2016746; reduction of function, classical genetics, nonfermentable carbon source (ethanol/glycerol) PMID:2016746; null, systematic mutation set, glycerol carbon source PMID:11907266; 3 more
- COX10: null, classical genetics PMID:8078902; null, systematic mutation set, glycerol carbon source PMID:11907266; null, large-scale survey, nonfermentable carbon source (2% glycerol) PMID:19300474; 3 more
- COX15: null, classical genetics PMID:9228094; null, systematic mutation set, glycerol carbon source PMID:11907266
- CLC1: null, systematic mutation set, glycerol carbon source PMID:11907266; null, systematic mutation set, glycerol carbon source PMID:19751518
- CBP6: null, systematic mutation set, nonfermentable carbon source PMID:32904421; null, systematic mutation set, nonfermentable carbon source, class I mutant in cytoduction screen; respiratory deficient before EtBr induced curing of mtDNA and  PMID:32904421
- RPO41: null, systematic mutation set, glycerol carbon source PMID:11907266; null, systematic mutation set, nonfermentable carbon source PMID:32904421; null, systematic mutation set, nonfermentable carbon source, class I mutant in cytoduction screen; respiratory deficient before EtBr induced curing of mtDNA and  PMID:32904421
- MNE1 (Mne1p): null, systematic mutation set, glycerol carbon source PMID:19751518; null, systematic mutation set, nonfermentable carbon source PMID:32904421; null, systematic mutation set, nonfermentable carbon source, class I mutant in cytoduction screen; respiratory deficient before EtBr induced curing of mtDNA and  PMID:32904421
- UBP8: null, classical genetics, nonfermentable carbon source, absence of growth on glycerol (3%), a nonfermentable carbon source PMID:27741413; null, classical genetics, non-fermentable carbon source, unable to growth on 3% glycerol PMID:30077637
- SDS3: null, systematic mutation set, nonfermentable carbon source, class III mutant in cytoduction screen; respiratory competent before EtBr induced curing of mtDNA cu PMID:32904421
- MTF1: null, systematic mutation set, glycerol carbon source PMID:11907266; null, systematic mutation set, glycerol carbon source PMID:19751518; null, systematic mutation set, nonfermentable carbon source PMID:32904421; 1 more
- ATG10: null, systematic mutation set, glycerol carbon source PMID:19751518
- MNP1: null, classical genetics, glycerol medium, unable to utilize glycerol as a carbon source PMID:15221522
- VMA9: null, systematic mutation set, nonfermentable carbon source PMID:32904421; null, systematic mutation set, nonfermentable carbon source, class I mutant in cytoduction screen; respiratory deficient before EtBr induced curing of mtDNA and  PMID:32904421
- CYS4: null, systematic mutation set, glycerol carbon source PMID:11907266; null, systematic mutation set, glycerol carbon source PMID:19751518
- PET100: null, systematic mutation set, glycerol carbon source PMID:11907266; null, systematic mutation set, glycerol carbon source PMID:19751518; null, systematic mutation set, nonfermentable carbon source PMID:32904421; 1 more
- GEP3: null, systematic mutation set, glycerol carbon source PMID:11907266; null, classical genetics PMID:22621929; null, systematic mutation set, nonfermentable carbon source PMID:32904421; 1 more
- PRM7 (pheromone-regulated protein PRM7): null, systematic mutation set, glycerol carbon source PMID:19751518
- MAF1: null, systematic mutation set, nonfermentable carbon source, class III mutant in cytoduction screen; respiratory competent before EtBr induced curing of mtDNA cu PMID:32904421
- MRS1: null, systematic mutation set, glycerol carbon source PMID:11907266; null, systematic mutation set, glycerol carbon source PMID:19751518
- FZO1: null, classical genetics, non-fermentable carbon source PMID:9786948; reduction of function, classical genetics, non-fermentable carbon source PMID:9786948; null, systematic mutation set, glycerol carbon source PMID:11907266; 6 more
- HAP5: null, systematic mutation set, glycerol carbon source PMID:11907266; null, systematic mutation set, glycerol carbon source PMID:19751518; null, systematic mutation set, nonfermentable carbon source PMID:32904421; 1 more
- MFA1 (mating pheromone a): null, systematic mutation set, nonfermentable carbon source, class III mutant in cytoduction screen; respiratory competent before EtBr induced curing of mtDNA cu PMID:32904421
- AGP2: null, classical genetics, nonfermentable carbon source, unable to grow on media containing glycerol as carbon source PMID:38776347
- VPH2 (Vph2p): null, systematic mutation set, glycerol carbon source PMID:11907266; null, systematic mutation set, glycerol carbon source PMID:19751518
- ATP3 (F1F0 ATP synthase subunit gamma): reduction of function, classical genetics, glycerol medium PMID:18328502; null, systematic mutation set, glycerol carbon source PMID:19751518
- MRPL25: null, systematic mutation set, glycerol carbon source PMID:11907266; null, systematic mutation set, glycerol carbon source PMID:19751518; null, classical genetics, non-fermentable carbon source PMID:33093184
- ATP5: null, systematic mutation set, glycerol carbon source PMID:11907266; null, systematic mutation set, glycerol carbon source PMID:19751518; null, classical genetics, glycerol (2%) PMID:30093404; 2 more
- CBP3: null, systematic mutation set, glycerol carbon source PMID:11907266; null, large-scale survey, nonfermentable carbon source (2% glycerol) PMID:19300474; null, systematic mutation set, glycerol carbon source PMID:19751518; 1 more
- DEF1: null, systematic mutation set, glycerol carbon source PMID:11907266; null, systematic mutation set, nonfermentable carbon source PMID:32904421
- MHF2: null, systematic mutation set, nonfermentable carbon source, class III mutant in cytoduction screen; respiratory competent before EtBr induced curing of mtDNA cu PMID:32904421
- EUG1: null, systematic mutation set, glycerol carbon source PMID:11907266; null, systematic mutation set, nonfermentable carbon source PMID:32904421
- GLC7: reduction of function, classical genetics, YPAG PMID:18627629
- RSM24: null, classical genetics, nonfermentable carbon source (glycerol) PMID:10929718; null, systematic mutation set, glycerol carbon source PMID:11907266; null, systematic mutation set, glycerol carbon source PMID:19751518; 2 more
- IMP21: null, systematic mutation set, glycerol carbon source PMID:11907266
- MRPL16: null, classical genetics PMID:7478995; null, classical genetics, nonfermentable carbon source (glycerol) PMID:10929718; null, systematic mutation set, glycerol carbon source PMID:11907266; 2 more
- SWI3: null, systematic mutation set, glycerol carbon source PMID:11907266; null, systematic mutation set, glycerol carbon source PMID:19751518; null, systematic mutation set, nonfermentable carbon source PMID:32904421; 1 more
- LIP5: null, systematic mutation set, glycerol carbon source PMID:11907266; null, classical genetics, non-fermentable carbon source, required for respiratory growth PMID:36680912
- TOP3: null, systematic mutation set, glycerol carbon source PMID:11907266
- YJL022W: null, systematic mutation set, glycerol carbon source PMID:11907266
- YGP1: null, systematic mutation set, nonfermentable carbon source PMID:32904421
- RRG9: null, systematic mutation set, glycerol carbon source PMID:19751518; null, systematic mutation set, nonfermentable carbon source PMID:32904421; null, systematic mutation set, nonfermentable carbon source, class I mutant in cytoduction screen; respiratory deficient before EtBr induced curing of mtDNA and  PMID:32904421
- AVL9: null, systematic mutation set, nonfermentable carbon source PMID:32904421
- RTF1: null, systematic mutation set, glycerol carbon source PMID:19751518
- GTF1: null, systematic mutation set, glycerol carbon source PMID:11907266; null, systematic mutation set, glycerol carbon source PMID:19751518
- HAP4: null, systematic mutation set, glycerol carbon source PMID:11907266; null, systematic mutation set, glycerol carbon source PMID:19751518; null, systematic mutation set, nonfermentable carbon source PMID:32904421; 1 more
- MRPL8: null, systematic mutation set, glycerol carbon source PMID:11907266; null, systematic mutation set, glycerol carbon source PMID:19751518
- NAT1: null, systematic mutation set, nonfermentable carbon source PMID:32904421
- SWS2: null, systematic mutation set, glycerol carbon source PMID:11907266; null, systematic mutation set, glycerol carbon source PMID:19751518; null, systematic mutation set, nonfermentable carbon source PMID:32904421; 1 more
- MDH1: null, classical genetics, minimal medium, glycerol plus lactate carbon source PMID:3312168; null, classical genetics, rich medium, acetate carbon source PMID:3312168
- MCT1: null, systematic mutation set, glycerol carbon source PMID:11907266; null, systematic mutation set, glycerol carbon source PMID:19751518
- RVS161: null, systematic mutation set, glycerol carbon source PMID:11907266
- LIP2: null, systematic mutation set, glycerol carbon source PMID:11907266; null, systematic mutation set, nonfermentable carbon source PMID:32904421; null, systematic mutation set, nonfermentable carbon source, class I mutant in cytoduction screen; respiratory deficient before EtBr induced curing of mtDNA and  PMID:32904421; 1 more
- RRG7: null, systematic mutation set, glycerol carbon source PMID:11907266; null, systematic mutation set, glycerol carbon source PMID:19751518; null, systematic mutation set, nonfermentable carbon source PMID:32904421
- ACF2: null, systematic mutation set, glycerol carbon source PMID:19751518
- YDL032W: null, systematic mutation set, glycerol carbon source PMID:11907266; null, systematic mutation set, nonfermentable carbon source PMID:32904421
- AFT1: null, systematic mutation set, glycerol carbon source PMID:11907266; null, systematic mutation set, glycerol carbon source PMID:19751518; null, systematic mutation set, nonfermentable carbon source PMID:32904421; 1 more
- MAC1: null, classical genetics, nonfermentable carbon source (glycerol) PMID:10929718; null, systematic mutation set, glycerol carbon source PMID:11907266; null, systematic mutation set, glycerol carbon source PMID:19751518; 2 more
- RSM18: null, classical genetics, nonfermentable carbon source (glycerol) PMID:10929718; null, systematic mutation set, glycerol carbon source PMID:11907266; null, systematic mutation set, glycerol carbon source PMID:19751518; 2 more
- COQ9: null, systematic mutation set, glycerol carbon source PMID:11907266; null, classical genetics PMID:16027161; null, classical genetics, growth defect on nonfermentable carbon sources; growth can be rescued by addition of 2 microM Coenzy PMID:16230336; 3 more
- COR1: null, classical genetics PMID:3023384; null, systematic mutation set, glycerol carbon source PMID:11907266; null, systematic mutation set, glycerol carbon source PMID:19751518; 2 more
- VMA8: null, classical genetics, nonfermentable carbon source (glycerol) PMID:10929718; null, systematic mutation set, glycerol carbon source PMID:11907266; null, systematic mutation set, glycerol carbon source PMID:19751518; 1 more
- COQ5: null, classical genetics PMID:10760477; null, classical genetics, growth defect on nonfermentable carbon sources; growth can be rescued by addition of 2 microM Coenzy PMID:16230336; null, systematic mutation set, glycerol carbon source PMID:19751518; 2 more
- BOL2: null, systematic mutation set, nonfermentable carbon source PMID:32904421
- MRP51: null, systematic mutation set, glycerol carbon source PMID:11907266; null, systematic mutation set, nonfermentable carbon source PMID:32904421; null, systematic mutation set, nonfermentable carbon source, class I mutant in cytoduction screen; respiratory deficient before EtBr induced curing of mtDNA and  PMID:32904421
- RSM25: null, systematic mutation set, glycerol carbon source PMID:11907266
- YCR095W-A: null, systematic mutation set, nonfermentable carbon source, class III mutant in cytoduction screen; respiratory competent before EtBr induced curing of mtDNA cu PMID:32904421
- GEP5: null, systematic mutation set, glycerol carbon source PMID:11907266; null, systematic mutation set, glycerol carbon source PMID:19751518; null, systematic mutation set, nonfermentable carbon source, class III mutant in cytoduction screen; respiratory competent before EtBr induced curing of mtDNA cu PMID:32904421
- LDB17: null, systematic mutation set, nonfermentable carbon source PMID:32904421
- MDL2: null, systematic mutation set, nonfermentable carbon source, class III mutant in cytoduction screen; respiratory competent before EtBr induced curing of mtDNA cu PMID:32904421
- ATP7: null, systematic mutation set, glycerol carbon source PMID:11907266; null, systematic mutation set, glycerol carbon source PMID:19751518; null, systematic mutation set, nonfermentable carbon source PMID:32904421; 1 more
- GAL7 (UDP-glucose:hexose-1-phosphate uridylyltransferase): null, systematic mutation set, nonfermentable carbon source, class III mutant in cytoduction screen; respiratory competent before EtBr induced curing of mtDNA cu PMID:32904421
- COX16: null, systematic mutation set, glycerol carbon source PMID:11907266; null, classical genetics PMID:12446688; null, systematic mutation set, glycerol carbon source PMID:19751518
- MRPL13: null, classical genetics, nonfermentable carbon source (glycerol) PMID:10929718; null, systematic mutation set, glycerol carbon source PMID:11907266; null, systematic mutation set, glycerol carbon source PMID:19751518; 2 more
- SGF29: null, systematic mutation set, glycerol carbon source PMID:19751518
- CLD1: null, classical genetics, non-fermentable carbon source | microaerobic conditions, unable to grow on ethanol-, glycerol-containing media after pre-culture in microaerobic conditions PMID:39038656
- CBS2: null, classical genetics PMID:2834079; null, systematic mutation set, glycerol carbon source PMID:11907266; null, systematic mutation set, glycerol carbon source PMID:19751518
- GRX5: null, systematic mutation set, glycerol carbon source PMID:19751518; null, systematic mutation set, nonfermentable carbon source PMID:32904421; null, systematic mutation set, nonfermentable carbon source, class I mutant in cytoduction screen; respiratory deficient before EtBr induced curing of mtDNA and  PMID:32904421
- ETR1: null, systematic mutation set, glycerol carbon source PMID:11907266; null, systematic mutation set, glycerol carbon source PMID:19751518; null, systematic mutation set, nonfermentable carbon source PMID:32904421
- HUR1: null, systematic mutation set, nonfermentable carbon source, class III mutant in cytoduction screen; respiratory competent before EtBr induced curing of mtDNA cu PMID:32904421
- MRP20: null, systematic mutation set, glycerol carbon source PMID:11907266; null, systematic mutation set, nonfermentable carbon source PMID:32904421; null, systematic mutation set, nonfermentable carbon source, class I mutant in cytoduction screen; respiratory deficient before EtBr induced curing of mtDNA and  PMID:32904421
- SOD2: null, systematic mutation set, glycerol carbon source PMID:11907266
- MBA1: null, classical genetics PMID:8690083
- MST1 (threonine--tRNA ligase MST1): null, classical genetics, nonfermentable carbon source (glycerol) PMID:2999113; null, systematic mutation set, glycerol carbon source PMID:19751518; null, systematic mutation set, nonfermentable carbon source PMID:32904421; 1 more
